GO term: sterol binding
Species: Macaca mulatta
Database: Gene Ontology annotations
Description: Binding to a sterol, a steroid containing a hydroxy group in the 3 position, closely related to cholestan-3-ol.
Identifier: GO:0032934
Parent terms: is a steroid binding
Child terms with annotated genes: oxysterol binding (10); cholesterol binding (44)
Aspect: molecular function
Evidence codes: IBA biological aspect of ancestor; IEA electronic annotation

Genes annotated directly (5):
- NPC2 (NPC intracellular cholesterol transporter 2): enables, IEA
- OSBP (oxysterol binding protein): enables, IEA; IBA
- OSBPL11 (oxysterol binding protein like 11): enables, IBA
- OSBPL9 (oxysterol binding protein like 9): enables, IBA
- SCAP (SREBF chaperone): enables, IEA

Further genes annotated to more specific terms (52):
ANXA6, APOA1, APOA2, APOD, CD81, CETP, ERLIN1, GPR141, GPR155, GPR183, GRAMD1A, GRAMD1B, GRAMD1C, INSIG1, INSIG2, MINAR2, NFE2L1, NPC1, NPC1L1, OSBP2, OSBPL10, OSBPL1A, OSBPL2, OSBPL3, OSBPL5,
OSBPL6, OSBPL7, OSBPL8, PMP2, PTCH1, RORA, RORC, SCARB2, SCP2, SIDT1, SLC38A9, SMO, SOAT1, SOAT2, STAR, STARD3, STARD3NL, STARD4, STARD5, STING1, SULT2B1, SYP, TMEM97, TSPO2, VDAC1,
VDAC2, VMA12
